Organism: Rattus norvegicus
Source: Rat Genome Database disease ontology annotations
Evidence codes: ISO sequence orthology

Genes annotated directly (1):
- Depdc5 (DEP domain containing 5, GATOR1 subcomplex subunit): ISO from OMIM; ISO from ClinVar PMID:16199547

Disease: developmental and epileptic encephalopathy 111
A developmental and epileptic encephalopathy that is characterized by early-onset refractory seizures, global developmental delay, hypotonia, impaired gross motor development, impaired intellectual development, and absent speech and that has material basis in homozygous mutation in the DEPDC5 gene on chromosome 22q12.
Identifier: DOID:0051083
Synonyms: DEE111
Parent terms: is a autosomal recessive disease; is a developmental and epileptic encephalopathy
